host-mediated activation of viral transcription
Mus musculus, Gene Ontology annotations

A process in which a host organism initiates, promotes, or enhances the normal execution of viral transcription, the synthesis of either RNA on a template of DNA or DNA on a template of RNA.

Identifier: GO:0043923
Synonyms: positive regulation by host of viral transcription; positive regulation of viral transcription by host
Parent terms: is a host-mediated perturbation of viral transcription; is a host-mediated activation of viral process
Aspect: biological process
Evidence codes: IEA electronic annotation; ISO sequence orthology; ISS sequence or structural similarity

Genes annotated directly (2):
- Hpn (hepsin): involved in, ISS; ISO
- Zfp639 (zinc finger protein 639): involved in, ISS; IEA; ISO

Genes annotated directly: involved in, ISO (4):
Lef1, Tfap4, Snw1, Sp1

Genes annotated directly: involved in, IEA; ISO (11):
Ccnt1 Cdk9 Chd1 Ctdp1 Ep300 Jun Nucks1 Rrp1b Smarca4 Smarcb1 Taf11
